AMP salvage
Bos taurus, Gene Ontology annotations

The chemical reactions and pathways resulting in the formation of adenosine monophosphate (AMP) from derivatives of it (either adenine, ADP or adenosine 3',5'-bisphosphate) without de novo synthesis.

Identifier: GO:0044209
Synonyms: adenosine monophosphate salvage; AMP biosynthetic process via salvage pathway
Parent terms: is a AMP biosynthetic process; is a purine ribonucleotide salvage
Aspect: biological process
Evidence codes: IBA biological aspect of ancestor; IEA electronic annotation

Genes annotated directly (4):
- ADA (adenosine deaminase): involved in, IEA
- ADK (adenosine kinase): involved in, IEA
- ADSL (adenylosuccinate lyase): involved in, IEA
- APRT (adenine phosphoribosyltransferase): involved in, IBA; IEA
